Therapeutic Target Database, successful target

Drugs by highest clinical status
Approved: Gemcitabine (modulator); Hydroxyurea (modulator)
Phase 2: Triapine (modulator); CO-101 (inhibitor)
Phase 1: CALAA-01 (modulator); LY-2334737 (modulator)
Discontinued in Phase 2: Gallium maltolate (binder); MDL 101,731 (modulator)
Preclinical: NKP-46

Function: Catalyzes the biosynthesis of deoxyribonucleotides from the corresponding ribonucleotides. Inhibits Wnt signaling. Provides the precursors necessary for DNA synthesis.
EC number: EC 1.17.4.1
Class: CH/CH(2) oxidoreductase
Synonyms: Ribonucleotide reductase small subunit; Ribonucleotide reductase small chain; Ribonucleoside-diphosphate reductase subunit M2; RR2
Gene: RRM2
Target: Ribonucleoside-diphosphate reductase M2 (RRM2)
